# proteoglycan biosynthetic process

Organism: Dictyostelium discoideum
Source: Gene Ontology annotations
Aspect: biological process
Evidence codes: IEA electronic annotation

The chemical reactions and pathways resulting in the formation of proteoglycans, any glycoprotein in which the carbohydrate units are glycosaminoglycans.

Genes annotated directly (3):
- gnt10 (GlcNAc transferase): involved in, IEA
- gnt11 (GlcNAc transferase): involved in, IEA
- gnt9 (GlcNAc transferase): involved in, IEA

Identifier: GO:0030166
Synonyms: proteoglycan anabolism; proteoglycan biosynthesis; proteoglycan formation; proteoglycan synthesis
Parent terms: is a proteoglycan metabolic process; is a glycoprotein biosynthetic process
Child terms with annotated genes: heparan sulfate proteoglycan biosynthetic process (3); chondroitin sulfate proteoglycan biosynthetic process (3)
